Organism: Drosophila melanogaster
Source: TransmiR v3, ChIP-seq

Level 1: binding at a predicted promoter (9):
- dme-mir-2b-2
- dme-mir-8
- dme-mir-10
- dme-mir-2a-2
- dme-mir-2282
- dme-mir-iab-4
- dme-mir-2a-1
- dme-mir-278
- dme-mir-10404

Transcription factor: aop (anterior open)
